# positive regulation of keratinocyte proliferation

Organism: Homo sapiens
Source: Harmonizome dataset GO Biological Process Annotations 2023
Set type: biological process
Association: gene-biological process associations from curated gene annotations
Measurement: association by literature curation

Any process that increases the rate, frequency or extent of keratinocyte proliferation. Keratinocyte proliferation is the multiplication or reproduction of keratinocytes, resulting in the expansion of a cell population. (Gene Ontology, GO_0010838)

Genes (12):
- AREG (amphiregulin)
- CDH3 (cadherin 3)
- CRNN (cornulin)
- FGF10 (fibroblast growth factor 10)
- FGF7 (fibroblast growth factor 7)
- LRG1 (leucine rich alpha-2-glycoprotein 1)
- MDK (midkine)
- NOTCH2 (notch receptor 2)
- REG3A (regenerating family member 3 alpha)
- REG3G (regenerating family member 3 gamma)
- STXBP4 (syntaxin binding protein 4)
- TGM1 (transglutaminase 1)

Link: http://amigo.geneontology.org/amigo/term/GO_0010838
